# cellular response to antibiotic

Organism: Homo sapiens
Source: Harmonizome dataset GO Biological Process Annotations
Set type: biological process
Association: gene-biological process associations from curated gene annotations
Measurement: association by literature curation

Any process that results in a change in state or activity of a cell (in terms of movement, secretion, enzyme production, gene expression, etc.) as a result of an antibiotic stimulus. An antibiotic is a chemical substance produced by a microorganism which has the capacity to inhibit the growth of or to kill other microorganisms. (Gene Ontology, GO_0071236)

Genes (14):
- EGR1 (early growth response 1)
- XBP1 (X-box binding protein 1)
- PLA2G4F (phospholipase A2 group IVF)
- MEF2C (myocyte enhancer factor 2C)
- CRIP1 (cysteine rich protein 1)
- CDKN1B (cyclin dependent kinase inhibitor 1B)
- PLA2G4A (phospholipase A2 group IVA)
- MDM2 (MDM2 proto-oncogene)
- CYP11A1 (cytochrome P450 family 11 subfamily A member 1)
- STAR (steroidogenic acute regulatory protein)
- CYP17A1 (cytochrome P450 family 17 subfamily A member 1)
- HSPA5 (heat shock protein family A (Hsp70) member 5)
- MYDGF (myeloid derived growth factor)
- SLC9A1 (solute carrier family 9 member A1)

Link: http://amigo.geneontology.org/amigo/term/GO:0071236
